Compound: MOSAPRIDE
Species: Homo sapiens
Database: Probes & Drugs

Targets (22):
- ADORA3 (adenosine A3 receptor): biochemical pActivity 4.84
- ADRA2A (adrenoceptor alpha 2A): biochemical pActivity 5.52; cellular pActivity 5.64
- ADRA2B (adrenoceptor alpha 2B): cellular pActivity 5.89
- CYP1A2 (cytochrome P450 family 1 subfamily A member 2): cellular pActivity 6.4
- CYP2C19 (cytochrome P450 family 2 subfamily C member 19): cellular pActivity 6.0
- CYP2C9 (cytochrome P450 family 2 subfamily C member 9): cellular pActivity 6.0
- CYP3A4 (cytochrome P450 family 3 subfamily A member 4): cellular pActivity 6.16
- DRD3 (dopamine receptor D3): biochemical pActivity 5.16
- FFP: biochemical pActivity 4.75
- HTR1A (5-hydroxytryptamine receptor 1A): biochemical pActivity 5.29
- HTR2B (5-hydroxytryptamine receptor 2B): cellular pActivity 6.62
- HTR2C (5-hydroxytryptamine receptor 2C): cellular pActivity 6.54
- HTR3A (5-hydroxytryptamine receptor 3A): biochemical pActivity 5.92
- HTR3B (5-hydroxytryptamine receptor 3B): biochemical pActivity 5.92
- HTR3C (5-hydroxytryptamine receptor 3C): antagonist; drug target
- HTR3D (5-hydroxytryptamine receptor 3D): antagonist; drug target
- HTR3E (5-hydroxytryptamine receptor 3E): antagonist; drug target
- HTR4 (5-hydroxytryptamine receptor 4): agonist; biochemical pActivity 6.55; drug target
- KCNH2 (potassium voltage-gated channel subfamily H member 2): biochemical pActivity 5.32; cellular pActivity 5.32
- LMNA (lamin A/C): biochemical pActivity 6.65
- SIGMAR1 (sigma receptor chaperone 1): cellular pActivity 6.7
- SLC6A4 (solute carrier family 6 member 4): cellular pActivity 5.56
